GO term: fructose 6-phosphate metabolic process
Species: Candida tropicalis MYA-3404
Database: Gene Ontology annotations
Description: The chemical reactions and pathways involving fructose 6-phosphate, also known as F6P. The D-enantiomer is an important intermediate in glycolysis, gluconeogenesis, and fructose metabolism.
Identifier: GO:0006002
Synonyms: fructose 6-phosphate metabolism
Parent terms: is a organophosphate metabolic process; is a carbohydrate derivative metabolic process
Aspect: biological process
Evidence codes: IEA electronic annotation

Genes annotated directly (2):
- PFK1 (6-phosphofructokinase subunit alpha): acts upstream of or within, IEA
- PFK2 (6-phosphofructokinase subunit beta): acts upstream of or within, IEA
